autophagosome (GO:0005776)
Danio rerio, FishEnrichr library GO Cellular Component 2018

Set type: genes annotated to a Gene Ontology cellular component

Genes (34):
- atg14 (autophagy related 14)
- atg16l1 (autophagy related 16 like 1)
- atg16l2 (autophagy related 16 like 2)
- atg9a (ATG9 autophagy related 9 homolog A (S. cerevisiae))
- atg9b (autophagy related 9B)
- gabarapa (GABA type A receptor-associated protein a)
- gabarapb (GABA type A receptor-associated protein b)
- gabarapl2 (GABA type A receptor-associated protein like 2)
- ilrun (inflammation and lipid regulator with UBA-like and NBR1-like domains)
- map1lc3a (microtubule-associated protein 1 light chain 3 alpha)
- map1lc3b (microtubule-associated protein 1 light chain 3 beta)
- map1lc3c (microtubule-associated protein 1 light chain 3 gamma)
- map1lc3cl (microtubule-associated protein 1 light chain 3 gamma, like)
- plekhf1 (pleckstrin homology and FYVE domain containing 1)
- plekhf2 (pleckstrin homology and FYVE domain containing 2)
- rab23 (RAB23, member RAS oncogene family)
- rab24 (RAB24, member RAS oncogene family)
- si:ch1073-143l10
- si:ch211-251f6
- si:ch211-260e23
- sqstm1 (sequestosome 1)
- stx17 (syntaxin 17)
- tbc1d12a (TBC1 domain family, member 12a)
- tbc1d12b (TBC1 domain family, member 12b)
- tbc1d25 (TBC1 domain family, member 25)
- tecpr1a (tectonin beta-propeller repeat containing 1a)
- tecpr1b (tectonin beta-propeller repeat containing 1b)
- tp53inp1 (tumor protein p53 inducible nuclear protein 1)
- tp53inp2a (tumor protein p53 inducible nuclear protein 2a)
- wdr81 (WD repeat domain 81)
- zgc:100846 (zgc:100846)
- zgc:136254 (zgc:136254)
- zgc:173443 (zgc:173443)
- zgc:92606 (zgc:92606)
